Organism: Homo sapiens
Source: Gene Ontology annotations
Aspect: molecular function
Evidence codes: EXP inferred from experiment; IBA biological aspect of ancestor; IDA direct assay; IEA electronic annotation; ISS sequence or structural similarity; NAS non-traceable author statement; TAS traceable author statement

Genes annotated directly (4):
- ACAA1: enables, TAS; IEA; ISS; IBA
- ACAA2: enables, IDA PMID:25478839; NAS PMID:8241273; IEA
- HADHB (hydroxyacyl-CoA dehydrogenase trifunctional multienzyme complex subunit beta): enables, EXP PMID:7958339; TAS PMID:8135828; EXP PMID:8163672; EXP PMID:8651282; 1 more
- SCP2 (sterol carrier protein 2): enables, IEA; ISS

Complexes and other annotated entities (1):
- Mitochondrial trifunctional enzyme complex: enables, IDA PMID:29915090

Further genes annotated to more specific terms (3):
ACAT1 ACAT2 HADHA

GO term: acetyl-CoA C-acyltransferase activity
Catalysis of the reaction: acyl-CoA + acetyl-CoA = CoA + 3-oxoacyl-CoA.
Identifier: GO:0003988
Synonyms: 2-keto-acyl thiolase activity; 3-ketoacyl coenzyme A thiolase activity; 3-ketoacyl-CoA thiolase activity; 3-ketothiolase activity; acetoacetyl-CoA beta-ketothiolase activity; acetyl-CoA acyltransferase activity
Parent terms: is a acyltransferase activity, transferring groups other than amino-acyl groups
Child terms with annotated genes: acetyl-CoA C-acetyltransferase activity (6)
